Organism: Homo sapiens
Source: Enrichr library Rummagene transcription factors
Set type: gene sets mined from supplementary tables of open-access papers
Resource: https://rummagene.com/

Genes (14):
- TMEM132A (transmembrane protein 132A)
- RNF213 (ring finger protein 213)
- ZFAND3 (zinc finger AN1-type containing 3)
- TNIK (TRAF2 and NCK interacting kinase)
- RASSF5 (Ras association domain family member 5)
- RAB21 (RAB21, member RAS oncogene family)
- PSRC1 (proline and serine rich coiled-coil 1)
- RGMB (repulsive guidance molecule BMP co-receptor b)
- TPRG1 (tumor protein p63 regulated 1)
- ZNF503 (zinc finger protein 503)
- SSBP2 (single stranded DNA binding protein 2)
- TRIM14 (tripartite motif containing 14)
- RLIM (ring finger protein, LIM domain interacting)
- WDR44 (WD repeat domain 44)

Gene set: PMC4196149-oncotarget-05-6603-s002.pdf-747-PRDM1 PRDM1
Study: PMC4196149
